Organism: Canis lupus familiaris
Source: Gene Ontology annotations
Aspect: biological process
Evidence codes: IBA biological aspect of ancestor; IEA electronic annotation

Genes annotated directly (2):
- POLR2L: involved in, IBA; IEA
- SPTY2D1 (SPT2 chromatin protein domain containing 1): involved in, IBA; IEA

Genes annotated directly: involved in, IEA (7):
- TAF1C
- TAF1B
- POLR1G
- RRN3
- TAF1A
- POLR1A
- A0A8I3RYZ5

Further genes annotated to more specific terms (11):
- SMARCB1 (SWI/SNF related, matrix associated, actin dependent regulator of chromatin, subfamily b, member 1)
- POLR1H
- POLR2E
- POLR2H
- CAVIN1 (caveolae associated protein 1)
- POLR1F
- TTF1
- TCOF1 (treacle ribosome biogenesis factor 1)
- POLR1B
- TBP (TATA-box binding protein)
- POLR1C

GO term: transcription by RNA polymerase I
The synthesis of RNA from a DNA template by RNA polymerase I (RNAP I), originating at an RNAP I promoter.
Identifier: GO:0006360
Synonyms: transcription from Pol I promoter; transcription from RNA polymerase I promoter
Parent terms: is a DNA-templated transcription
Child terms with annotated genes: transcription initiation at RNA polymerase I promoter (8); transcription elongation by RNA polymerase I (8); termination of RNA polymerase I transcription (3); nucleolar large rRNA transcription by RNA polymerase I (3)
